# regulation of mitotic nuclear division (GO:0007088)

Organism: Caenorhabditis elegans
Source: WormEnrichr library GO Biological Process 2018
Set type: genes annotated to a Gene Ontology biological process

Genes (16):
cdc-14, cya-1, cya-2, cyb-1, cyb-2.1, cyb-2.2, cyb-3, cyd-1, cye-1, efa-6, npp-19, npp-7, npp-8, prg-1, T12C9.7, W05G11.2
